meiotic chromosome condensation
Caenorhabditis elegans, Gene Ontology annotations

Compaction of chromatin structure prior to meiosis in eukaryotic cells.

Identifier: GO:0010032
Synonyms: chromosome condensation involved in meiotic cell cycle
Parent terms: is a chromosome condensation; is a chromosome organization involved in meiotic cell cycle
Aspect: biological process
Evidence codes: IBA biological aspect of ancestor; IMP mutant phenotype

Genes annotated directly (6):
- dpy-28 (Condensin complex subunit 1): involved in, IBA
- hcp-6 (Condensin-2 complex subunit hcp-6): involved in, IBA
- kle-2 (Condensin-2 complex subunit kle-2): involved in, IBA
- klp-19 (Kinesin-like protein klp-19): involved in, IMP (occurs in oocyte; happens during meiotic anaphase I) PMID:20729837
- nmad-1 (DNA N6-methyl adenine demethylase): involved in, IMP PMID:31283754
- rad-51 (DNA repair protein RAD51 homolog): involved in, IMP PMID:12684824
